Transcription factor: EHMT2 (euchromatic histone lysine methyltransferase 2)
Species: Homo sapiens
Database: TFLink, small-scale evidence

Targets (4):
- BIRC5 (baculoviral IAP repeat containing 5): chromatin immunoprecipitation assay, inferred by curator [GTRD, TRRUST]; PMID 27924024, 29087512, 17124180
- CDKN1A (cyclin dependent kinase inhibitor 1A): chromatin immunoprecipitation assay, inferred by curator [GTRD, TRRUST]; PMID 27924024, 29087512, 16287849
- RUNX3 (RUNX family transcription factor 3): inferred by curator [TRRUST]; PMID 18850007, 29087512
- SIAH1 (siah E3 ubiquitin protein ligase 1): chromatin immunoprecipitation assay, inferred by curator [GTRD, TRRUST]; PMID 29087512, 27924024, 21847359
